NSC-656158
Homo sapiens, DSigDB

Evidence: ChEMBL activity

Targets (1):
- ATAD5 (ATPase family AAA domain containing 5): Potency 5171.4 nM
